Organism: Homo sapiens
Source: Harmonizome dataset Pathway Commons Protein-Protein Interactions
Set type: interacting protein
Association: protein-protein associations from low-throughput or high-throughput protein-protein interaction data
Measurement: association by data aggregation

Genes (484):
RPL3 WDR77 RPL31 ATG7 RPLP2 RPL13 HSPA1L RFC1 NUP88 MCCC2 ATP5F1A TBC1D2B CAPZB PABPN1 NOC3L PHB1 HNRNPA3 YWHAE PLRG1 CARM1 KRT2 ILF3 RPL7 PCMT1 KRT6B
HSPA6 TXN SRSF10 LRRC15 PSPC1 HNRNPC XRCC5 FTSJ3 KRT24 EEF1A2 LYAR TIAL1 PLOD3 HSPD1 SNRPD1 DDX5 RPS10 HSPH1 PHGDH EIF2AK2 DSG1 RPL28 SNRPG SSB SERPINB3
TUBA4A TMEM160 FOXK2 TSLIG3A HNRNPF DDX1 NEK9 DOK1 SEC23B KRT80 UBA52 TUBB4B ACTB IRGQ HNRNPM TAF15 TSR2 ANK2 RPS15A YAE1 IMPDH2 SLC20A1 RPL27 PWP1 HNRNPD
RSL1D1 ATG16L1 SSBP1 SPTAN1 ENO1 RCN2 H2AC4 SRSF1 SRSF3 RBM4B SRSF7 NIPSNAP1 SRSF5 PFN1 HNRNPA0 EPB41L2 RPL6 RTRAF SNRPB PDXK KRT3 EPRS1 U2AF1 ENO2 NUP210
HNRNPDL DHX9 SPTBN1 HSPA9 RPS6 POLR2E SNRPD3 H1-10 STIP1 RPL23A STRAP RBM34 CLTC RFC2 HSPA7 H4C6 ATP5F1B IPO5 EEF2 NCBP1 SMARCA4 SNRNP70 PRPF38B CTPS1 TUBA1C
MIF HNRNPK DLG2 ELAVL1 DDX24 PACS1 STBD1 PRPH PTBP1 DHX30 IGF2BP1 HNRNPH3 TUBB1 KYAT3 PRKDC RANBP6 KRT6C RANBP2 RPS7 RPL19 AMOT DYNLL2 MATR3 KRT71 PKP1
RPS24 NPM1 TNRC6B EXOSC3 GPI FAU LARP1 CDSN UBA5 HNRNPAB HADHB SYNCRIP RBBP4 NAP1L1 GSTP1 CKB GABARAPL2 SERPINH1 AGO2 RPS9 SMARCB1 CAD SNRPE NEDD4L GM2A
DAZAP1 PALS2 PDCD6 ATP6V1G2 HNRNPH1 RPL24 EBNA1BP2 DUT PRMT1 AGL C1QBP HACD3 EWSR1 CLTCL1 BCL2L2-PABPN1 SQSTM1 AHSA1 ALDH3A2 SMARCC2 NFKB1 KRT85 GUCY2F TCP1 LIN7C NIN
RPS2 HNRNPH2 AAK1 RPL7A EFTUD2 KRT82 GABARAP RPL10L PRDX4 GFAP HNRNPR NOM1 TOP1 SLC25A3 CTSA ACTBL2 ANKFY1 SMARCC1 PAIP2 DPF2 DLG4 EEF1G MAP1B PKM WDR5
SEC23A RPS5 PRKCI NUDT1 RPLP1 UBC HADHA TRIM45 GRIN2B H2BC13 PRPF19 PUF60 HSPA1B HNRNPU CADM1 HSPE1 DDX3X SNTB2 GPC6 ACTA2 BAG3 MPP2 RPS11 DYNLL1 HSD17B10
DLG1 PURA GUCY1B1 RPL36 TGM1 CANX ADGRB1 TMC1 RCBTB1 PFN2 TRIM21 RPL35A EEF1B2 HSP90AB1 DGAT2L7P CALR CDC5L MDH2 RPS19 DLG3 YAP1 ATG3 PHB2 ARG1 YBX3
PRPF6 MPDZ PDIA6 ALYREF RAB11FIP5 KCNJ12 VSIG8 NOP2 HSPA8 DLST RBMXL2 SRSF2 RPL14 SNRNP27 KRT76 SF3B4 DDX17 PATJ GARS1 HNRNPL NAP1L4 RPS3 PRDX1 KARS1 PDIA3
KEAP1 DSG4 RPTN H2BC21 SRSF4 STRBP MARS1 KRT9 KRT5 AAMP SMC1A RPL34 SCLT1 SLC25A5 HYOU1 LANCL1 KRT77 RBM28 RPL23 SFPQ KRT16 HSPB1 RRP1 TFG KRT35
PPP3CB RBM39 BAIAP2 CUL3 AMOTL1 SERBP1 GAPDH KRT33B PLOD1 DYNC1LI1 CSTA ILF2 TUT4 RPS17 SNRPC DDX21 SLC6A12 RPL4 RPL21 HSP90B1 DHX36 HNRNPA1 RPS13 RO60 P4HB
TUFM KRT14 RPLP0 PXDC1 SNRPA DSP HSP90AA2P S100A9 EIF4A1 RPS4X PABPC4 HNRNPUL1 TGM3 KRT6A WDR62 RPS16 RPL15 PPP2R1A PRDX3 ABCA1 MOV10 RPS20 YBX1 RPL8 KRT31
NBR1 FOXK1 ALB RPS8 RPL10A KRT75 PRDX2 CCT2 G3BP1 TARDBP RPL22 TIA1 SNRPF RPL10 SRSF11 DHX15 GUCY1A2 GTF3C3 MTPN TTBK2 PABPC1 RPL13A ATG4B TRIM28 APP
FLG2 CCT3 KRT13 KRT78 PYGL CCT7 PPP1CC VIM IGF2BP3 SDHA CHTOP RAE1 RPS23 ACAT1 FTO DOK7 LUC7L2 TRA2A XRCC6 DNAJC10 U2AF2 KRT10 RPL11 PRDX6 AGO1
NEDD4 CCT6A NIPSNAP2 RPL18 UNC80 C18orf32 THOC6 SEC24C NUDT21 RPL12 HNRNPA2B1 NUCLEOLIN EEF1A1 RPL5 APBA1 GRWD1 PALS1 DNAJA1 XRN2 SSR4 TUBB GTPBP4 JUP KCNJ4 TRAP1
HSP90AA1 SNRNP200 LONP2 MPP7 PAICS CPSF6 ZNF638 HSPA4 G3BP2 RPS25 LGALS3BP RPL30 HSPA5 NF2 YWHAZ HSPA4L DAP3 UIMC1 PEBP1 PIP4K2B PPIA CASK RFC4 SNRPD2 AZGP1
FUS RTCB WBP2 KHSRP MYBBP1A RPS18 KRT1 CKAP4 H1-2

Gene set: LIN7A
lin-7 homolog A (C. elegans).  (NCBI Entrez Gene Database, 8825)
Link: http://www.ncbi.nlm.nih.gov/gene/8825
